Organism: Danio rerio
Source: Gene Ontology annotations
Aspect: biological process
Evidence codes: IEA electronic annotation

Genes annotated directly (2):
- akap12b (A-kinase anchoring protein 12b): involved in, IEA
- akap12a (A-kinase anchoring protein 12a): involved in, IEA

GO term: regulation of protein kinase C signaling
Any process that modulates the frequency, rate, or extent of a series of reactions, mediated by the intracellular serine/threonine kinase protein kinase C, which occurs as a result of a single trigger reaction or compound.
Identifier: GO:0090036
Parent terms: is a regulation of intracellular signal transduction
Regulates: regulates protein kinase C signaling
